Animal Hepatitis
Homo sapiens, Rat Genome Database disease ontology annotations

INFLAMMATION of the LIVER in non-human animals.

Identifier: DOID:9000722
Synonyms: animal hepatitides
Parent terms: is a hepatitis; is a Animal Diseases
Child terms with annotated genes: Animal Viral Hepatitis (2)
Evidence codes: EXP inferred from experiment; ISO sequence orthology

Genes annotated directly (16):
- OTC (ornithine transcarbamylase): ISO PMID:8821709
- LCN2 (lipocalin 2): EXP from CTD PMID:18559427
- VIP (vasoactive intestinal peptide): ISO PMID:19222997
- SLCO1B3 (solute carrier organic anion transporter family member 1B3): ISO PMID:12127424
- MET (MET proto-oncogene, receptor tyrosine kinase): ISO PMID:8781331
- H19 (H19 imprinted maternally expressed transcript): EXP from CTD PMID:18559427
- SLCO1B1 (solute carrier organic anion transporter family member 1B1): ISO PMID:12127424
- CPS1 (carbamoyl-phosphate synthase 1): ISO PMID:8821709
- ICAM1 (intercellular adhesion molecule 1): treatment, ISO PMID:21695461
- CXCL2 (C-X-C motif chemokine ligand 2): ISO PMID:18642776
- CCL2 (C-C motif chemokine ligand 2): treatment, ISO PMID:27980102
- CP (ceruloplasmin): ISO PMID:19526092
- TFF3 (trefoil factor 3): EXP from CTD PMID:18559427
- UBD (ubiquitin like modifier D): EXP from CTD PMID:18559427
- CCR1 (C-C motif chemokine receptor 1): ISO PMID:15368307
- CXCL1 (C-X-C motif chemokine ligand 1): ISO PMID:18642776

Further genes annotated to more specific terms (2):
- CD40 (CD40 molecule)
- RNASEL (ribonuclease L)
